Organism: Homo sapiens
Source: GeneSigDB
Tissue: Leukemia
Study organism: Human
Platform: affy_U133Plus2
Source paper: PMID 20060365, SuppTable41

Genes (36):
ABLIM1, ADGRG6, BTBD3, CANT1, CCDC34, CDK8, CRHBP, CYP26C1, DHRS12, DNM3, GTF2A1, IPO8, KRT81, MAP7D3, MCTS1, MRPL9, MT2A, NRP2, OAZ3, PDZD2, PFN2, PIAS2, PIGZ, PMAIP1, RECQL5,
SAP30BP, SCG5, SPNS2, TACR3, TLR2, TNPO3, VPREB3, ZBTB14, ZNF560, ZNF582, ZNF667

Signature: Leukemia_Figueroa10_39genes
Supplementary Table 4: Genes identified as being consistently aberrantly methylated across different subtypes of AML
